HMGA1 (high mobility group AT-hook 1)
Homo sapiens, ChEA3 tissue library, hematopoietic

Content: genes co-expressed with the factor in samples of this tissue

Co-expressed genes (300):
VARS1, HMGA1P1, LONP1, TMUB1, KHSRP, TRIM28, RAC3, SLC4A2, PSMD3, TRAF7, TTLL12, LMNB2, EIF5A, PTBP1, NACC1, RPS2, GJD3, PRRC2A, DVL1, SCAF1, CCDC106, ATXN2L, ATAD3A, RP11-805F19.4, EEF2,
FASN, MAZ, DGCR2, GANAB, NELFB, CDT1, ZNF598, YDJC, PCYT2, EIF4G1, FBXL19, PRPF19, MTSS2, ACTN4, SCRIB, FSCN1, CLUH, UBE2M, SLC25A1, LRP5, CTC-360G5.8, SF3A2, HYOU1, HNRNPUL2-BSCL2, OPLAH,
H2AX, SND1, SREBF2, HIRA, ATP1A1, UBE2S, PYCR1, LRRC59, LMNB1, CTXN1, RBM42, ERF, ZNF777, DAZAP1, FDXR, SDF4, SENP3, SSRP1, CARM1, PKP3, ESRRA, MRPL12, BAG6, SEPTIN5, SLC1A5,
BOP1, KIFC1, MTA1, TUBB, ELK1, MTA2, U2AF2, NOTUM, CBARP, SPINDOC, ZBTB12, YBX1, PACSIN3, SCD, AC234582.2, KISS1R, CALM3, TOMM40, RP13-77O11.8, SSX15P, AARS1, ZNF768, AP1S1, ITPKA, ARHGDIA,
GATAD2A, USP5, SREBF1, RCC2, REEP6, DHCR7, AP3D1, ECI1, NOC2L, SNRPA, IRAK1, WDR5, ASPNAT, SLC7A5, DDX54, COLGALT2, ESYT1, FLNC, PKMYT1, LTBP4, SCYL1, WDR18, PRR12, HNRNPUL1, RP11-343C2.11,
CYC1, CTU1, FZD9, ICAM5, MAGEA9B, FADS2, SHMT2, DHCR24, CNOT3, CHERP, RANGAP1, SLC25A10, SEC61A1, STIP1, TYMS, HCFC1, PKN1, LSS, EIF4H, USP20, SLC39A7, GRIN2D, PLK1, ISOC2, UBE2SP2,
YWHAG, TELO2, C1QBP, HNRNPM, MCM2, AMH, SIX5, SLC7A1, PPP6R1, NPM3, SLC52A2, FADS1, RAVER1, LRFN4, HDGF, ATP2A2, NSMF, CHTF8, CALR, ENDOG, RECQL4, EIF3B, SLC29A2, IDH2, KCNH2,
DCAF15, ILF3, TMEM250, PIEZO1, PYCR2, FKBP4, SSBP4, TOR4A, RPP25, LYL1, CENPB, DYNC2I2, NRARP, ARHGAP39, CELSR2, PKM, UPF1, SURF4, POLDIP2, PFN1, CHAC1, HEPH, KLF16, PIM1, DDB1,
MYC, FBL, PPP1R14B, RALY, CEP131, NUP210, TMEM54, MRM1, GTF2H4, PEDS1-UBE2V1, RABL6, RPL8, CCAR2, RCOR2, RPL28, PRELID1, LINGO1, KDM5C, MGAT4B, GNB2, UNC13D, CDC34, PES1, MTHFD1L, LARP1,
SLC39A3, PDAP1, EIF3C, UBL4A, HNRNPL, YKT6, CLPTM1, PPDPF, ABL1, TRAP1, SF3A1, ABHD16B, FOXL2, LSM4, SESN2, SYNGR3, PGAP6, KLHDC3, POM121, GNB1, CAPN15, GAGE2E, GOLGA2P7, NEURL4, HK1,
STK40, SNAPC2, CCNO, HSF1, FAM78A, NUCB1, EIF4A1, HNRNPAB, VAT1, ZNF488, ARHGEF2, DLX1, AKT1, NDOR1, SART1, MDH2, NFKBIL1, MVD, NFE2L1, GSK3A, HSPBP1, TMEM129, APH1A, CPLANE2, PCNX3,
TRIB3, G6PD, RNF187, IPO4, PHF19, ISYNA1, ADAT3, MAGEA2B, BCL2L12, CFL1, PHGDH, HAPLN2, DNMT1, MAST2, NME4, ATN1, AGRN, ZC3H7B, INTS1, ARVCF, MYRF, NOP9, TUBB4B, PSME3, MRPS34
